Organism: Homo sapiens
Source: Rat Genome Database disease ontology annotations
Evidence codes: EXP inferred from experiment; IAGP association of genotype and phenotype

Genes annotated directly (3):
- FEZF2 (FEZ family zinc finger 2): IAGP from ClinVar PMID:15188439
- HYCC1 (hyccin PI4KA lipid kinase complex subunit 1): EXP from CTD; IAGP from ClinVar; IAGP from OMIM; 8 more
- STAG3 (STAG3 cohesin complex component): IAGP from ClinVar PMID:25741868

Disease: hypomyelinating leukodystrophy 5
A hypomyelinating leukodystrophy characterized by autosomal recessive inheritance of congenital cataract, progressive neurologic impairment, and diffuse myelin deficiency that has material basis in homozygous mutation in the FAM126A gene on chromosome 7p15.
Identifier: DOID:0060793
Synonyms: HLD5; HYCC1-RELATED CONDITION; hypomyelination and congenital cataract; hypomyelination and congenital cataract: HCC; hypomyelination-congenital cataract syndrome
Parent terms: is a autosomal recessive disease; is a hypomyelinating leukodystrophy; is a cataract
